plasma membrane
Homo sapiens, miEAA, miRPathDB GO Cellular component mature

microRNAs (14):
- hsa-miR-1-3p
- hsa-miR-124-3p
- hsa-miR-126-3p
- hsa-miR-145-5p
- hsa-miR-148a-3p
- hsa-miR-152-3p
- hsa-miR-1537-3p
- hsa-miR-199a-5p
- hsa-miR-205-5p
- hsa-miR-335-5p
- hsa-miR-3928-3p
- hsa-miR-451a
- hsa-miR-4697-3p
- hsa-miR-7110-3p
